Organism: Homo sapiens
Source: miEAA, miRPathDB GO Molecular function mature

microRNAs (1):
hsa-miR-548as-3p

microRNA set: protein disulfide isomerase activity
